NONMMUG041139
Mus musculus, miEAA, NPInter mature

microRNAs (18):
- mmu-miR-10a-5p
- mmu-miR-10b-5p
- mmu-miR-1224-5p
- mmu-miR-141-3p
- mmu-miR-182-5p
- mmu-miR-185-5p
- mmu-miR-200a-3p
- mmu-miR-296-5p
- mmu-miR-3473a
- mmu-miR-532-5p
- mmu-miR-6339
- mmu-miR-6386
- mmu-miR-670-3p
- mmu-miR-6901-5p
- mmu-miR-7a-5p
- mmu-miR-7b-5p
- mmu-miR-882
- mmu-miR-96-5p
